Organism: Drosophila melanogaster
Source: FlyBase phenotype annotations (phenotypic class, or the anatomical structure affected)

Genes whose perturbation gives this phenotype (2):
- Cont (Contactin): Cont<ex956> PMID:16554482
- Nrx-IV (Neurexin IV): Nrx-IV<4304> PMID:16554482

Phenotype: axolemma
